# ZNF683 (zinc finger protein 683)

Organism: Homo sapiens
Source: ChEA3 tissue library, pancreas
Content: genes co-expressed with the factor in samples of this tissue

Co-expressed genes (300):
THEMIS TRAV17 FCRL6 TRGV2 CCR5 CTC-554D6.1 TRAC KLRG1 GZMH VSTM2B TRGV5P CD8A CD2 SH2D4B TRAK2 CD8B OR9Q2 UBASH3A TRBV9 GIMAP2 TRDJ3 ARHGAP25 TRBV6-2 CD52 RP5-874C20.8
OR6X1 RP11-413E6.2 RP11-638D14.1 TRBV6-3 RP11-169D4.3 CD3E RP4-775D17.1 ARHGAP42P3 TRDV1 RP11-32B5.5 GPR65 TRAF3IP3 RP11-158C21.2 PDCL3P1 RP11-170L3.2 OR4A3P SLAMF6 SH2D1A OR52P1 CTC-320C6.1 VIM2P RP11-432M8.1 CIR1P1 BCL11B RPS15AP3
TRAT1 GPR174 RP1-151B14.9 GIMAP4 TRBV7-9 DUX4L13 FSCB PYHIN1 TRBV7-8 TOMM20P2 TRAV26-2 TRAV39 RP1-144F13.4 ICOS CTC-303L1.1 CX3CR1 SNX20 ZC2HC1B FASLG GVINP1 CD3D LILRA4 IKZF1 SKAP1 DOCK8
GIMAP7 TRGV9 FTH1P22 BCL2 NME8 CD247 RPL23AP1 TBX21 OR7E24 LCP1 SALL4P7 STK17B TRBV7-7 GNLY TRAV20 FAM78A IL16 AC013264.1 PRSS54 MYO1G DOCK2 SASH3 TRAV27 FGFBP2 TRAV14DV4
TRAV22 TULP3P1 LCP2 OR7E36P TMEM71 RPS23P5 GHC-1077H7.2 OR6J1 GIMAP5 GAB3 GBP5 SLA AC073850.6 PIK3CG C1orf115 APBB1IP CLEC10A GIMAP6 ARL11 PTPN22 HCLS1 CYTIP LHCGR TRGV4 STK25P1
TNF IGHV3-43 GZMB RP11-686D22.10 STK10 LY86 GIMAP8 H2AC8 GNGT2 PPP1R2P1 RIPOR2 IPCEF1 FYB1 CD48 NKG7 SYTL3 IKZF3 C11orf21 AL078584.1 AC009950.1 GAPT PTPRCAP GZMA AKNA PRF1
ERG MATK NHSL2 APOBEC3G KRT8P46 AC006987.6 P2RY8 PLEK NCKAP1L RP11-632K20.7 RP11-74E24.2 IRF4 RASGRP4 ARHGAP15 NCR3 PRKCQ TRGV7 TAGAP FNBP1 CTB-133G6.1 ICAM3 LSP1 FLI1 NFATC2 CD1D
CEACAM3 SP140 CD46P1 PRKCH NR5A1 BTLA H2AC16 JAML SALL4P1 STK4 IL2RB OR9A4 GPSM3 MOB3A PIK3R5 AC018755.18 DCANP1 NLRC3 KLRC4-KLRK1 TRAV9-2 CD28 DNASE1L3 NCF1B FCGR3A RP11-113K21.3
EVI2B H4C13 TASL CCL14 ABI3 RASSF3 PRKCB IRF8 H2BC14 MNDA FABP4 MEF2C CD5L WIPF1 ABCD2 GYPB RP11-667F9.1 NIN PSTPIP1 GIT2 SPRR4 DTHD1 BIN2 KLRB1 CARD8
CST7 H2AC14 LCK SIGLEC9 MYO1F CTSW RCSD1 TBC1D31 ZEB2 TRBC1 CCL4 KLRK1 IGLV10-54 ARHGEF6 RP11-578C11.2 FAM107A BCL6B RP11-447H19.3 SLAMF7 C19orf38 BCL2L2-PABPN1 ZEB1 CEACAM21 SPTA1 CAMK4
PTPRC TIPE2 ARHGDIB SH2D3C RPS26P35 FGR IGLV6-57 CXCR2 WAS NCF2 AIF1 ARHGAP30 ABHD17AP5 C1DP5 LAX1 OR6R1P ARHGAP9 TCL1A LTA NFATC3 ZNF831 IGHV5-78 TNFSF8 LAIR2 H4C6
GMFG MEOX2 HVCN1 CTD-2545M3.6 NLRP6 SLCO4C1 EPSTI1 PIP4K2A FLACC1 KRT25 MORC3 ATP8B4 OR52N4 C1orf162 DISC1 DOK2 WDFY4 H2AC17 TRIM53AP SSX2 CYFIP2 P2RY10 DOCK10 CISH CD53
